Phenotype: agnathia
Species: Mus musculus
Database: Mouse Genome Informatics, Mammalian Phenotype annotations of single-gene genotypes
Description: congenital, complete or partial, absence of one or both jaws; total absence of the maxilla and/or mandible is extremely rare in mammals; when agnathia occurs, it may be combined with cyclopia or synotia
Identifier: MP:0030268
Synonyms: absent jaw; absent jaws
Parent terms: is a abnormal jaw morphology
Child terms with annotated genes: absent mandible (21); absent maxilla (9)

Genes whose perturbation gives this phenotype (4):
- Nosip (nitric oxide synthase interacting protein): Nosip<Gt(OST138992)Lex>/Nosip<Gt(OST138992)Lex> PMID:25546391
- Hhat (hedgehog acyltransferase): Hhat<Tg(TFAP2A-cre)1Will>/Hhat<Tg(TFAP2A-cre)1Will> PMID:23055936
- Twsg1 (twisted gastrulation BMP signaling modulator 1): Twsg1<tm1.1Mboc>/Twsg1<tm1.1Mboc> PMID:15013800
- Pcsk6 (proprotein convertase subtilisin/kexin type 6): Pcsk6<tm1Rob>/Pcsk6<tm1Rob> PMID:10809672

Further genes annotated to more specific terms (27):
Apc, b2b2110.2Clo, b2b2110Clo, b2b2738Clo, b2b2815Clo, Chrd, Crkl, Ctnnb1, Ctnnbip1, Dkk1, Eya1, Flvcr1, Foxh1, Gjb2, Gldc, Gpc3, Hat1, Lpar4, Mks1, Ndst1, Nubp2, Otx2, Pgap1, Psph, Smad2,
Tfap2a, Zic5
